GDP-mannose transmembrane transport
Candida tropicalis MYA-3404, Gene Ontology annotations

The process in which GDP-mannose is transported across a membrane.

Identifier: GO:1990570
Parent terms: is a purine nucleotide-sugar transmembrane transport
Aspect: biological process
Evidence codes: IEA electronic annotation

Genes annotated directly (1):
- VRG4 (GDP-mannose transporter): acts upstream of or within, IEA
